Disease: Sengers syndrome
Species: Homo sapiens
Database: GenCC gene-disease validity submissions
Identifier: MONDO:0008922

Genes (3):
- TKFC (triokinase and FMN cyclase): supportive (autosomal recessive, Orphanet) PMID:32004446
- AGK (acylglycerol kinase): strong (autosomal recessive, Labcorp Genetics (formerly Invitae)) PMID:22277967 PMID:22284826; supportive (autosomal recessive, Orphanet) PMID:22284826; definitive (autosomal recessive, G2P) PMID:3560758 PMID:15168109; strong (autosomal recessive, PanelApp Australia) PMID:22415731 PMID:25208612
- SLC25A4 (solute carrier family 25 member 4): supportive (autosomal recessive, Orphanet) PMID:22187496
